Organism: Homo sapiens
Source: DGIdb

Targets (14):
- GHRL (ghrelin and obestatin prepropeptide): NCI
- STAT5B (signal transducer and activator of transcription 5B): NCI
- IGF2 (insulin like growth factor 2): NCI
- SHBG (sex hormone binding globulin): NCI
- SLC2A4 (solute carrier family 2 member 4): NCI
- CDK4 (cyclin dependent kinase 4): PharmGKB
- PLG (plasminogen): NCI
- F9 (coagulation factor IX): NCI
- PRLR (prolactin receptor): TdgClinicalTrial
- COL1A1 (collagen type I alpha 1 chain): PharmGKB
- GHR (growth hormone receptor): agonist; ChEMBL, GuideToPharmacology, TEND, TTD, TdgClinicalTrial
- MYC (MYC proto-oncogene, bHLH transcription factor): NCI
- HGF (hepatocyte growth factor): NCI
- PHEX (phosphate regulating endopeptidase X-linked): NCI

Compound: SOMATROPIN (RECOMBINANT DNA ORIGIN)
